# PMC4554190 F3

Organism: Homo sapiens
Source: Enrichr library PFOCR Pathways 2023
Set type: genes read from a pathway figure of a published paper
Resource: https://pfocr.wikipathways.org/

Genes (21):
- AR (androgen receptor)
- KLK1 (kallikrein 1)
- KLK1B1
- KLK1B11
- KLK1B16
- KLK1B21
- KLK1B22
- KLK1B24
- KLK1B26
- KLK1B27
- KLK1B3
- KLK1B4
- KLK1B5
- KLK1B8
- KLK1B9
- KLK3 (kallikrein related peptidase 3)
- MAP2K1 (mitogen-activated protein kinase kinase 1)
- MAPK1 (mitogen-activated protein kinase 1)
- NRAS (NRAS proto-oncogene, GTPase)
- RAF1 (Raf-1 proto-oncogene, serine/threonine kinase)
- SOS1 (SOS Ras/Rac guanine nucleotide exchange factor 1)

Study: PMC4554190
